# 16585964-SuppTable5

Organism: Homo sapiens
Source: Harmonizome dataset GeneSigDB Published Gene Signatures
Set type: PubMedID
Association: gene-PubMedID associations by PubMedID of publication reporting gene signature
Measurement: association by data aggregation

Genes (11):
- HSPA1A (heat shock protein family A (Hsp70) member 1A)
- SERPINA1 (serpin family A member 1)
- ORM2 (orosomucoid 2)
- SERPINA3 (serpin family A member 3)
- SAA2 (serum amyloid A2)
- HSPA8 (heat shock protein family A (Hsp70) member 8)
- SAA3P (serum amyloid A3, pseudogene)
- SERPINE1 (serpin family E member 1)
- ORM1 (orosomucoid 1)
- SAA1 (serum amyloid A1)
- SERPINB2 (serpin family B member 2)

Study: PMID:16585964
Link: http://genesigdb.org/genesigdb/signaturedetail.jsp?signatureId=16585964-SuppTable5
